negative regulation of alpha-beta T cell differentiation
Canis lupus familiaris, Gene Ontology annotations

Any process that stops, prevents, or reduces the frequency, rate or extent of alpha-beta T cell differentiation.

Identifier: GO:0046639
Synonyms: down regulation of alpha-beta T cell differentiation; down-regulation of alpha-beta T cell differentiation; downregulation of alpha-beta T cell differentiation; negative regulation of alpha-beta T lymphocyte differentiation; negative regulation of alpha-beta T-cell differentiation; negative regulation of alpha-beta T-lymphocyte differentiation
Parent terms: is a negative regulation of T cell differentiation; is a negative regulation of alpha-beta T cell activation; is a regulation of alpha-beta T cell differentiation
Regulates: negatively regulates alpha-beta T cell differentiation
Child terms with annotated genes: negative regulation of CD4-positive, alpha-beta T cell differentiation (14); negative regulation of CD8-positive, alpha-beta T cell differentiation (1)
Aspect: biological process
Evidence codes: IEA electronic annotation

Genes annotated directly (2):
- IHH (Indian hedgehog signaling molecule): involved in, IEA
- GLI3 (GLI family zinc finger 3): involved in, IEA

Further genes annotated to more specific terms (15):
ANXA1 ASCL2 CD69 FOXP3 HMGB1 IL2 JAK3 LOXL3 RC3H1 RC3H2 SMAD7 SOCS5 STAT5A TBX21 ZBTB7B
